Organism: Saccharomyces cerevisiae
Source: YeastEnrichr library GO Biological Process 2018
Set type: genes annotated to a Gene Ontology biological process

Genes (14):
XRN1 CDC25 WHI3 CCR4 CLN2 CYS4 GID8 WHI5 DCR2 MSA1 SDA1 CDC45 CLN3 CLN1

Set: positive regulation of G1/S transition of mitotic cell cycle (GO:1900087)
